Organism: Homo sapiens
Source: Enrichr library DSigDB
Set type: genes related to a drug: targets, kinase assay hits, perturbation signatures and literature links
Resource: http://tanlab.ucdenver.edu/DSigDB/DSigDBv1.0/

Genes (79):
STAT3, PPARG, SETD2, LRRK2, HSD17B6, CYP2C19, ATP8A2, INS, NR1H4, RXRA, MEOX2, TP53, WDTC1, PARK7, ABCA1, CASP9, AR, BDNF-AS, MTOR, SLC7A1, PINK1, BCL2, SLC26A1, ACHE, SLC6A3,
MPO, HMOX1, GJA1, JAK2, ESR1, PALS2, PPARD, CASP3, SPARC, GCH1, IDE, MAPK3, CYP19A1, CDK1, ROCK1, GPX1, DECR1, PLAU, HSPA4, TDP1, NDUFA5, AATF, CDT1, CFL1, IL6,
CYP3A4, LDHA, TRAPPC9, AGT, TNF, CBX1, REEP5, EPHB2, SOD1, ISYNA1, CYBB, XDH, GMNN, CYCS, ABCB1, PRRT2, POLD4, MRPL23, GLS, NFE2L2, SLC25A20, CYP1A2, ROS1, RHO, JUN,
ALOX5, DHFR, EDN1, VEGFA

Set: rotenone BOSS
